ANXA2R (Homo sapiens): relations recorded in curated interaction databases

ANXA2R interacts with CNOT1 (IntAct/BioGRID) [PMID 30833792]; CNOT3 (IntAct/BioGRID) [PMID 30833792]; CNOT6L (IntAct/BioGRID) [PMID 30833792]; CNOT7 (IntAct/BioGRID) [PMID 30833792]; CNOT9 (IntAct/BioGRID) [PMID 30833792]; CYLD (BioGRID) [PMID 31067453]; ELAVL1 (BioGRID) [PMID 19322201]; TNKS1BP1 (IntAct/BioGRID) [PMID 30833792].